epidermal growth factor catabolic process
Gallus gallus, Gene Ontology annotations

The chemical reactions and pathways resulting in the breakdown of epidermal growth factor (EGF), following internalization of the receptor-bound ligand into the signal-receiving cell. Full breakdown of epidermal growth factor results in a ligand that is unable to bind and activate its receptor.

Identifier: GO:0007174
Synonyms: EGF breakdown; EGF catabolism; epidermal growth factor breakdown; epidermal growth factor catabolism
Parent terms: is a protein catabolic process; is a negative regulation of epidermal growth factor receptor signaling pathway
Aspect: biological process
Evidence codes: IEA electronic annotation

Genes annotated directly (1):
- RAB7A (RAB7A, member RAS oncogene family): involved in, IEA
